Phenotype: Reduced circulating growth hormone concentration
Species: Homo sapiens
Database: Human Phenotype Ontology gene annotations
Description: Concentration of growth hormone in the blood circulation below normal limits.
Identifier: HP:0034323
Synonyms: Growth hormone deficiency; Somatotropin deficiency
Parent terms: is a Abnormal circulating growth hormone concentration

Genes with this phenotype in their diseases (31):
- MANF (mesencephalic astrocyte derived neurotrophic factor): diabetes, deafness, developmental delay, and short stature syndrome (OMIM:620651, 1/2)
- GH1 (growth hormone 1): isolated growth hormone deficiency type IB (OMIM:612781, 5/5); isolated growth hormone deficiency type IA (OMIM:262400, 1/1)
- DNA2 (DNA replication helicase/nuclease 2): Rothmund-Thomson syndrome type 4 (OMIM:620819, 6/6)
- MAP2K1 (mitogen-activated protein kinase kinase 1): Langerhans cell histiocytosis (ORPHA:389, occasional)
- TRA2B (transformer 2 beta homolog): Ramond-Elliott neurodevelopmental syndrome (OMIM:621421, 1/1)
- SNAPIN (SNAP associated protein): neurodevelopmental disorder with structural brain abnormalities and craniofacial abnormalities (OMIM:621393, 1/1)
- DOT1L (DOT1 like histone lysine methyltransferase): Nil-Deshwar neurodevelopmental syndrome (OMIM:621265, 1/9)
- OTX2 (orthodenticle homeobox 2): pituitary hormone deficiency, combined, 6 (OMIM:613986, 2/2)
- ZRSR2 (zinc finger CCCH-type, RNA binding motif and serine/arginine rich 2): orofaciodigital syndrome 21 (OMIM:301132, 6/7)
- CD274 (CD274 molecule): infantile onset multisystem autoimmune disease 5 (OMIM:621235, 1/2)
- RNU4-2 (RNA, U4 small nuclear 2): neurodevelopmental disorder with hypotonia, brain anomalies, distinctive facies, and absent language (OMIM:620851, 11/33)
- FANCI (FA complementation group I): Fanconi anemia complementation group I (OMIM:609053, 1/1)
- STAT5B (signal transducer and activator of transcription 5B): Laron syndrome with immunodeficiency (ORPHA:220465)
- CREBBP (CREB binding lysine acetyltransferase): Menke-Hennekam syndrome (ORPHA:592574, very rare)
- NRAS (NRAS proto-oncogene, GTPase): Langerhans cell histiocytosis (ORPHA:389, occasional)
- ROBO1 (roundabout guidance receptor 1): pituitary hormone deficiency, combined or isolated, 8 (OMIM:620303, 5/5)
- PTBP1 (polypyrimidine tract binding protein 1): STAD syndrome (OMIM:621495, 1/1)
- DSG1 (desmoglein 1): severe dermatitis-multiple allergies-metabolic wasting syndrome (OMIM:615508, 1/3)
- MPV17 (mitochondrial inner membrane protein MPV17): mitochondrial DNA depletion syndrome 6 (hepatocerebral type) (OMIM:256810, 1/17)
- POU1F1 (POU class 1 homeobox 1): pituitary hormone deficiency, combined, 1 (OMIM:613038, 2/2)
- PNPLA6 (patatin like domain 6, lysophospholipase): Oliver-McFarlane syndrome (OMIM:275400, 7/7)
- MAU2 (MAU2 sister chromatid cohesion factor): Cornelia de Lange syndrome 7 (OMIM:621570, 3/7)
- KDM6A (lysine demethylase 6A): Kabuki syndrome (ORPHA:2322, occasional)
- RAP1B (RAP1B, member of RAS oncogene family): thrombocytopenia 11 with multiple congenital anomalies and dysmorphic facies (OMIM:620654, 1/1)
- PROP1 (PROP paired-like homeobox 1): pituitary hormone deficiency, combined, 2 (OMIM:262600, 6/6)
- TMEM67 (transmembrane protein 67): RHYNS Syndrome (OMIM:602152, 1/1)
- GLI2 (GLI family zinc finger 2): postaxial polydactyly-anterior pituitary anomalies-facial dysmorphism syndrome (OMIM:615849, 3/3)
- GNAQ (G protein subunit alpha q): Sturge-Weber syndrome (ORPHA:3205, occasional)
- IGFALS (insulin like growth factor binding protein acid labile subunit): Short stature due to primary acid-labile subunit deficiency (ORPHA:140941)
- KMT2D (lysine methyltransferase 2D): Kabuki syndrome (ORPHA:2322, occasional)
- MARS2 (methionyl-tRNA synthetase 2, mitochondrial): combined oxidative phosphorylation defect type 25 (OMIM:616430, 2/2)

Genes in whose patients this phenotype was looked for and not seen (1):
- RNU6ATAC (RNA, U6atac small nuclear): Mendez-Johnson immunoneurologic syndrome (OMIM:621585, 0/1)
